# AMP binding

Organism: Rattus norvegicus
Source: Gene Ontology annotations
Aspect: molecular function
Evidence codes: IBA biological aspect of ancestor; IDA direct assay; IEA electronic annotation; IMP mutant phenotype; ISO sequence orthology; ISS sequence or structural similarity

Binding to AMP, adenosine monophosphate.

Genes annotated directly (20):
- Aprt (adenine phosphoribosyl transferase): enables, IDA PMID:748918; IBA; ISO
- Prps1l3 (phosphoribosyl pyrophosphate synthetase 1-like 3): enables, IEA
- Prkag3 (protein kinase AMP-activated non-catalytic subunit gamma 3): enables, IBA
- Fbp1 (fructose-bisphosphatase 1): enables, ISS; IEA; ISO
- Prkag1 (protein kinase AMP-activated non-catalytic subunit gamma 1): enables, IMP PMID:10698692; IDA PMID:16648175; IDA PMID:17851531; IBA
- Prps2 (phosphoribosyl pyrophosphate synthetase 2): enables, IDA PMID:1651917; IDA PMID:9348095; IDA PMID:9748490; IEA
- H1f4 (H1.4 linker histone, cluster member): enables, IDA PMID:9109385
- Mpped2 (metallophosphoesterase domain containing 2): enables, IDA PMID:21824479
- Cyb5r3 (cytochrome b5 reductase 3): enables, IDA PMID:14609324
- Pygl (glycogen phosphorylase L): enables, ISO
- Pygm (glycogen phosphorylase, muscle associated): enables, IDA PMID:14674711
- Cfap45 (cilia and flagella associated protein 45): enables, ISO
- Prkag2 (protein kinase AMP-activated non-catalytic subunit gamma 2): enables, IDA PMID:16648175; IBA
- Prps1l1 (phosphoribosyl pyrophosphate synthetase 1-like 1): enables, IEA
- Akap7 (A-kinase anchoring protein 7): enables, IDA PMID:18082768
- Prps1 (phosphoribosyl pyrophosphate synthetase 1): enables, IDA PMID:1651917; IDA PMID:9348095; IDA PMID:9748490; IEA
- Acss1 (acyl-CoA synthetase short-chain family member 1): enables, IEA
- Ak8 (adenylate kinase 8): enables, IEA; ISO
- Pfkm (phosphofructokinase, muscle): enables, IDA PMID:12161; IDA PMID:3159721
- Lig4 (DNA ligase 4): enables, IDA PMID:9600082

Identifier: GO:0016208
Parent terms: is a adenyl ribonucleotide binding; is a anion binding; is a cation binding
